Organism: Drosophila melanogaster
Source: Gene Ontology annotations
Aspect: biological process
Evidence codes: IBA biological aspect of ancestor; IMP mutant phenotype

Genes annotated directly (2):
- bora (aurora borealis): involved in, IBA
- Mgtor (Megator): involved in, IMP PMID:15356261

Further genes annotated to more specific terms (8):
ncd Rcc1 mad2 dsx-c73A Mnat9 mora CG7420 CG33288

GO term: regulation of mitotic spindle organization
Any process that modulates the rate, frequency or extent of the assembly, arrangement of constituent parts, or disassembly of the microtubule spindle during a mitotic cell cycle.
Identifier: GO:0060236
Synonyms: regulation of mitotic spindle organisation
Parent terms: is a regulation of spindle organization
Regulates: regulates mitotic spindle organization
Child terms with annotated genes: regulation of mitotic spindle assembly (9)
